Disease: intermediate coronary syndrome
Species: Rattus norvegicus
Database: Alliance of Genome Resources disease annotations
Description: Precordial pain at rest, which may precede a MYOCARDIAL INFARCTION.
Identifier: DOID:8805
Synonyms: angina at rest; anginal chest pain at rest; impending infarction; Myocardial Preinfarction Syndrome; myocardial preinfarction syndromes; Preinfarction Angina
Parent terms: is a coronary artery disease; is a Angina Pectoris
Child terms with annotated genes: Prinzmetal angina (1)
Evidence codes: IEA electronic annotation

Associated genes (23):
- Hmgcr (3-hydroxy-3-methylglutaryl-CoA reductase): implicated via orthology, IEA based on HMGCR (Hsa)
- Agtr1b (angiotensin II receptor, type 1b): marker via orthology, IEA based on AGTR1 (Hsa)
- Sod3 (superoxide dismutase 3): marker via orthology, IEA based on SOD3 (Hsa)
- Mmp1b (matrix metallopeptidase 1b (interstitial collagenase)): implicated via orthology, IEA based on MMP1 (Hsa)
- Txn1 (thioredoxin 1): marker via orthology, IEA based on TXN (Hsa)
- Pten (phosphatase and tensin homolog): marker via orthology, IEA based on PTEN (Hsa)
- Serpinc1 (serpin family C member 1): implicated via orthology, IEA based on SERPINC1 (Hsa)
- Bdnf (brain-derived neurotrophic factor): marker via orthology, IEA based on BDNF (Hsa)
- Mmp1 (matrix metallopeptidase 1): implicated via orthology, IEA based on MMP1 (Hsa)
- Itgam (integrin subunit alpha M): marker via orthology, IEA based on ITGAM (Hsa)
- Itih4 (inter-alpha-trypsin inhibitor heavy chain 4): implicated via orthology, IEA based on ITIH4 (Hsa)
- Selp (selectin P): marker via orthology, IEA based on SELP (Hsa)
- Edn1 (endothelin 1): marker via orthology, IEA based on EDN1 (Hsa)
- Mir126a (microRNA 126a): marker via orthology, IEA based on MIR126 (Hsa)
- Akt1 (AKT serine/threonine kinase 1): marker via orthology, IEA based on AKT1 (Hsa)
- Apoa4 (apolipoprotein A4): marker via orthology, IEA based on APOA4 (Hsa)
- Agtr1a (angiotensin II receptor, type 1a): marker via orthology, IEA based on AGTR1 (Hsa)
- Itga2 (integrin subunit alpha 2): implicated via orthology, IEA based on ITGA2 (Hsa)
- F7 (coagulation factor VII): marker via orthology, IEA based on F7 (Hsa)
- Agt (angiotensinogen): marker via orthology, IEA based on AGT (Hsa)
- Mir21 (microRNA 21): marker via orthology, IEA based on MIR21 (Hsa)
- Ace (angiotensin I converting enzyme): marker via orthology, IEA based on ACE (Hsa)
- Crp (C-reactive protein): marker via orthology, IEA based on CRP (Hsa)

Further genes annotated to more specific terms (1):
Icam1
